Organism: Macaca mulatta
Source: Gene Ontology annotations
Aspect: molecular function
Evidence codes: IEA electronic annotation

Genes annotated directly (1):
- EP300 (E1A binding protein p300): enables, IEA

GO term: histone butyryltransferase activity
Catalysis of the reaction: butyryl-CoA + histone = CoA + butyryl-histone.
Identifier: GO:0140069
Parent terms: is a peptide butyryltransferase activity; is a histone modifying activity
